# ZIM3 (zinc finger imprinted 3)

Organism: Homo sapiens
Source: ChEA3 tissue library, circulatory
Content: genes co-expressed with the factor in samples of this tissue

Co-expressed genes (300):
ANGPT4, RPSAP74, NAP1L6P, RP11-77O7.1, RPS12P23, CTD-2349P21.1, AL360294.1, RP1-22N22.1, RPS15P5, IGHVII-28-2, NPM1P42, TMCO2, APOC4, RPL12P10, HSP90AB7P, RP11-550C4.4, RP11-262D11.2, NPM1P22, COX6B2, RP11-390M11.1, IQCH, UGT2B15, IARS2P1, RPL36AP40, RP11-805L22.2,
RPL9P2, GPR141, RPL21P18, ADAD2, RP11-162A23.5, RP13-585F24.1, ITIH1, RP4-612B18.1, DPP10, KRT18P59, PIWIL3, GALNTL5, DAPL1, TSGA13, RPL8P2, TMPRSS11BNL, AB019441.29, ENPP3, RP11-255H23.2, UBE2L4, RP11-134K1.2, AMY1B, RP11-294O2.1, RP1-228H13.1, RP1-217P22.2,
RP11-466F5.6, RP11-889L3.4, RP11-701I24.1, CH17-270A2.2, AMY1A, IL23R, RPL23AP58, MSNP1, RP11-310N16.1, IGSF1, RP1-182O16.1, RHCE, PRR23C, RP11-597G23.1, RPL36AP45, RPS27P29, LRRC37A7P, RP11-267J23.1, RP11-425L10.1, ZNF257, SLFN14, AC111155.1, FAM133DP, RP11-30K9.1, CTD-2547L16.3,
SLCO1A2, IGDCC3, RPL23AP75, BMS1P16, RPL21P1, HSD17B7P2, RP11-50D9.1, MIA2, FLACC1, RP11-448G4.2, CTD-2542C24.2, ELAVL2, CCDC77, PTMAP4, RP11-627K11.1, AC131263.1, DSG3, RP11-1099M24.8, RBM8B, HMGB1P10, RP11-428J1.2, RP11-48B14.1, DDO, HRK, RPL23AP48,
RPL21P11, RPL23AP53, RPL21P131, PLA2G4E, GRM4, RPP38, SLC52A1, RPL21P8, RP11-531F16.3, DMBT1L1, RPL3P9, RPL21P17, RP11-267J23.4, GPX2, RP11-39C10.1, RP11-507K13.4, LRRC37A5P, AC096649.1, RPL36AP41, ARIH2OS, CASP16P, RPL21P40, PNLIPRP1, RP11-666A8.11, CYCSP46,
RP11-104C4.6, RPL31P59, RPS29P6, TXNP5, MYOG, AC006445.7, AC093106.4, USP9YP3, MRPS31P4, AC015977.5, TMEM210, AF165138.7, HIGD1AP10, RP11-25H11.1, RP11-216N21.1, RPL21P42, RP11-108B14.4, MISFA, PTMAP2, RPL34P33, RP11-558O12.1, LYLDT1, RP11-253E3.1, RP11-318G8.1, FCER1A,
RP11-321A17.3, CTC-463N11.1, RP11-34P1.4, CELA2A, TP53AIP1, TNFRSF4, CCL15, CFHR3, S100A8, BEST2, BICDL1, WNT9B, RP11-366L18.1, DOK2, RP11-451M19.2, FUT6, AC006445.6, AL121657.4, YWHAZP2, RP13-15M17.1, CYCSP55, AC005086.1, RP11-478C6.4, RPL27AP5, CRTAM,
RP11-436J20.1, RPL21P107, RP11-641C17.1, CTD-3141N22.1, RPL36AP53, AC068538.2, RP3-399J4.2, RPL14P3, RP11-157L10.1, RPL35P8, TPM3P8, RPS23P7, AC083863.5, AC005786.3, RP1-6P5.2, CFAP52, RP3-455J7.3, CTC-550B14.1, CXorf65, RP11-57G10.1, RPL27AP, EIF5P1, RP11-209A2.1, PABPC1P3, RP3-403A15.1,
MTHFS, PDCD10, RP11-631M6.2, AC090154.1, AL353898.1, RP11-1396O13.2, NPM1P5, RPS2P45, COX4I1P2, EEF1B2P1, FRG1KP, RPL23AP8, PDCD1, AC073325.2, RP13-235E23.1, OR8S1, RP11-124G5.1, MAP4K1, NSRP1P1, FLJ42102, RP11-343B5.1, RPL35P1, CLEC4A, SCML2, ATP13A5,
AC010150.1, ATP5MGP4, CYP2F1, NIFKP3, PDCD5P2, AC079250.1, AC098828.3, KB-1410C5.4, OFD1P13Y, RP11-259P15.1, AC004824.1, AC004824.2, RP11-764I5.1, RPL35P9, H2BW1, RP11-537I16.2, AC087651.2, IPMKP1, RPL30P1, RPL21P103, CH17-262O2.2, CCNT2P1, CARM1LP, DMBX1, PABPC1P5,
RPSAP24, MRPL37P1, TRBV14, SUMO1P1, APOOP5, TRAJ26, RP11-510M2.7, TRAV26-1, IL27, RP11-328L11.1, AC011816.1, HIF1AP1, RP11-307O1.1, TRAJ53, RP11-161H23.8, RAD1P2, AC254995.1, TRAV13-1, HPCAL4, RP11-454H13.1, CLECL1, MYL11, RP11-213N20.1, RP11-157F20.1, RPL37P23,
ABHD17AP3, TNFRSF18, RP11-640N20.1, AC017079.4, OR5K2, EIF1P4, RP11-118F2.2, RP3-323K23.3, CD1C, TBCAP3, CRIP1P4, HSPE1P18, RP11-77K12.7, RP13-483F6.2, RP5-1053E7.2, SEM1P1, AF277315.13, CTSG, RPS27P15, RPSAP12, RP11-270C12.3, RFPL2, CTD-2017D15.1, RP11-829H16.5, XXBAC-BCX105G6.12
